cerebral arterial disease
Homo sapiens, Rat Genome Database disease ontology annotations

Pathological conditions of intracranial ARTERIES supplying the CEREBRUM. These diseases often are due to abnormalities or pathological processes in the ANTERIOR CEREBRAL ARTERY; MIDDLE CEREBRAL ARTERY; and POSTERIOR CEREBRAL ARTERY.

Identifier: DOID:3527
Synonyms: cerebral arterial diseases; Cerebral Artery Disease; Cerebral Artery Diseases
Parent terms: is a artery disease; is a intracranial arterial disease
Child terms with annotated genes: cerebral artery occlusion (1); intracranial aneurysm (42); Moyamoya disease (10); CADASIL (2); middle cerebral artery infarction (205); cerebral amyloid angiopathy (12)
Evidence codes: IAGP association of genotype and phenotype

Genes annotated directly (2):
- NOTCH3 (notch receptor 3): IAGP from ClinVar; IAGP from ClinVar PMID:22639698
- CSF1R (colony stimulating factor 1 receptor): IAGP from ClinVar

Further genes annotated to more specific terms (251):
ABCC8, ACE, ACE2, ACTA2, ACVR1, ACVR2B, ADORA1, AGER, AGT, AIFM1, AK1, ALB, ALOX5, ANO1, AOC3, AP2B1, APAF1, APOA1, APOE, APP, AQP4, ARC, ATF3, BAD, BAX,
BCAN, BCL2, BDNF, BECN1, BNIP3, BNIP3L, C1QTNF6, C3, CALCA, CAMK2A, CASP3, CASP6, CASP9, CCL2, CCL7, CCN1, CCR1, CD36, CD86, CDK5, CFHR1, CLDN5, COL1A2, COL22A1, CREB1,
CRH, CRP, CRTC1, CSF3, CST3, CTSB, CTSK, CTSS, CXCL10, CXCL2, CXCR2, CXCR3, CYP2E1, DICER1, DNMT1, DNMT3A, DYNLL1, EDN1, EGR1, EGR2, EGR4, EIF2S1, ELANE, ELN, ENG,
EPCAM, EPHB2, EPN1, EPO, ERCC6, F11, F12, F2, FADD, FGF2, FGF21, FMNL2, FOS, GABRA6, GAP43, GAPDH, GCH1, GDNF, GHRL, GHSR, GLUL, GRIN1, GRIN2A, GRIN2B, GRIN3A,
GRIN3B, GRN, GRPEL1, GSK3B, GSN, GUCY1A1, H19, HAMP, HAS2, HDAC2, HDAC4, HDAC5, HDAC9, HIF1A, HLA-A, HMGB1, HMOX1, HP, HSPA4, HSPD1, HTRA1, HTRA2, HVCN1, ICAM1, IGF1,
IKBKB, IL10, IL11, IL13, IL1B, IL1RN, IL22, IL4, IL5, IL6, IL6R, IL6ST, INA, INHBA, IREB2, IRF4, ITM2B, JUNB, KCNN4, KLF5, KMT2D, LIG3, MAG, MAPK1, MAPK3,
MAPT, MIR107, MIR132, MIR140, MIR143, MIR145, MIR19A, MIR210, MIR29B1, MIR494, MME, MMP14, MMP2, MMP9, MT3, MTOR, MYOCD, NAE1, NAMPT, NCAM1, NCF1, NEFH, NEFL, NEFM, NFE2L2,
NFKBIA, NGF, NGFR, NOD2, NOS1, NOS2, NOS3, NOX1, NQO1, NRG1, NTRK2, OGG1, OLR1, PARK7, PARP1, PAWR, PDGFRA, PDGFRB, PHACTR1, PKD1, PKD2, PKHD1, PLAT, PLAU, PLD1,
POLB, PRKCG, PROC, PSEN1, PTPRZ1, RBFOX3, RELN, RGMA, RNF213, RPL28, RUNX1, S100A5, S100B, SERPINE1, SERPINF1, SERPINH1, SHH, SIRT1, SLC12A2, SLC1A2, SLC2A1, SLC9A1, SLPI, SMO, SMOX,
SNAP91, SOD1, SOD2, SOX17, SPHK2, SPTLC1, STAT3, TBC1D2, TGFB1, TH, THSD1, TIMP1, TIMP2, TLR2, TLR4, TNF, TNFAIP6, TNFRSF1A, TREM1, UPP1, VCAN, VEGFA, VWF, XDH, XRCC1,
ZNF782
